Set: Multiple endocrine neoplasia type 2A
Species: Homo sapiens
Database: Enrichr library Rare Diseases GeneRIF ARCHS4 Predictions
Set type: genes associated with a disease
Resource: https://www.ncbi.nlm.nih.gov/gene/about-generif

Genes (200):
ABL1, ACIN1, ACTN1, ACTN4, ACTR2, AKT1, ANKRD52, ANO6, AP2B1, AP3D1, APH1A, APP, ARF3, ARHGAP35, ASXL1, ATRN, ATXN2L, ATXN7L3, BAG6, BAZ2A, BCL9L, BLTP2, CALR, CANX, CARM1,
CCAR2, CDC42BPB, CENPB, CERS2, CHD4, CHPF2, CLTC, CNOT1, CNOT3, COL4A2, CTDSP2, CTNNA1, DAG1, DCAF15, DLST, DNM2, DVL3, DYNC1H1, ECE1, EEF2, EIF3B, EIF4G1, ERF, ETF1, FAM120A,
FAM168A, FAM168B, FBXL19, FLII, FLNA, FUBP3, GANAB, GATAD2A, GCN1, GLYR1, GNA12, GNB1, GNB2, GPR107, GTF3C1, HCFC1, HDGF, HDLBP, HIRA, HNRNPA3, HNRNPL, HNRNPUL1, HNRNPUL2-BSCL2, HTT, HUWE1,
HYOU1, IGF2R, ILF3, INCENP, INPPL1, INTS1, IPO7, ISY1-RAB43, KDM3B, KDM5C, KHSRP, KIF5B, KMT2D, KPNB1, LAMC1, LARP1, LASP1, LMNB1, LMNB2, LRRC59, MAZ, MEGF8, MFN2, MGAT4B, MGAT5,
MINK1, MLEC, MOGS, MPRIP, MTA1, MTPN, MYH9, NACC1, NCOR2, NDST1, NELFB, NFE2L1, NOMO1, NOMO3, NOP9, PBX2, PCNX3, PHRF1, PICALM, PIEZO1, PIP5K1A, PKM, PLCG1, POLR2A, POM121,
PPP3R1, PRKCSH, PRPF19, PRPF8, PRR12, PRRC2A, PRRC2B, PTBP1, PTPN23, RAB35, RAD23B, RNF40, SBF1, SCAF1, SCRIB, SEC16A, SEC61A1, SELENON, SENP3, SEPTIN9, SHC1, SIN3B, SKI, SLC39A7, SLC4A2,
SLC7A1, SMG5, SNRNP200, SP1, SPINDOC, SPTBN1, SRCAP, SREBF2, SRRM2, STRN, STRN4, SUPT6H, SZRD1, TAF15, TAOK2, TATDN2, TBC1D9B, TCF20, TLN1, TM9SF3, TMEM63B, TPD52L2, TPM4, TRAF7, TRAPPC10,
TRIM28, TRIO, TRIP12, TRRAP, TTYH3, U2AF2, UBE3C, UBFD1, UBR4, UBTF, UGGT1, UPF1, WDR1, WDR26, WDR82, WIZ, WNK1, XPOT, YBX1, YKT6, ZC3H7B, ZDHHC5, ZFP91, ZNF282, ZNF664
